Gene set: adherens junction variant WBPhenotype:0001745
Species: Caenorhabditis elegans
Database: WormEnrichr library Phenotypes WormBase 2018
Set type: genes associated with a phenotype

Genes (12):
- dlg-1 (Disks large homolog 1)
- hmp-1 (Alpha-catenin-like protein hmp-1;Vinculin)
- hmp-2 (Armadillo/beta-catenin-like repeat protein;Beta-catenin-like protein hmp-2)
- hmr-1 (Cadherin-related hmr-1)
- let-413 (PDZ domain-containing protein;Protein Scribble homolog let-413)
- let-502 (Rho-associated protein kinase let-502)
- lin-12 (lin-12/Notch intracellular domain)
- srz-80 (pseudo)
- tlp-1 (Zinc finger protein tlp-1)
- unc-94 (Tropomodulin)
- wts-1 (Serine/threonine-protein kinase WARTS homolog)
- zen-4 (Kinesin-like protein)
